childhood electroclinical syndrome
Caenorhabditis elegans, Alliance of Genome Resources disease annotations

An electroclinical syndrome with onset in childhood between one and 12 years of age.

Identifier: DOID:0050704
Parent terms: is a absence epilepsy
Child terms with annotated genes: Lennox-Gastaut syndrome (2); childhood absence epilepsy (18); benign epilepsy with centrotemporal spikes (1)
Evidence codes: IEA electronic annotation

Associated genes (1):
- unc-2 (Voltage-dependent calcium channel type A subunit alpha-1): implicated via orthology, IEA based on Cacna1a (Mmu)

Further genes annotated to more specific terms (19):
- gab-1 (Gamma-aminobutyric acid receptor subunit beta)
- ser-7 (G-protein coupled receptors family 1 profile domain-containing protein)
- C35A11.4 (Major facilitator superfamily (MFS) profile domain-containing protein)
- fdgt-1 (Facilitated glucose transporter protein 1)
- K08F9.1 (Major facilitator superfamily (MFS) profile domain-containing protein)
- dgk-4 (Diacylglycerol kinase)
- zmp-3 (Matrix metalloproteinase-C)
- zmp-2 (Matrix metalloproteinase-B)
- lgc-36 (Ligand-Gated ion Channel)
- K03B8.6 (uncharacterized protein)
- F53H8.3 (Major facilitator superfamily (MFS) profile domain-containing protein)
- stg-1 (STarGazin (mammalian calcium channel) homolog)
- F13B12.2 (Major facilitator superfamily (MFS) profile domain-containing protein)
- R09B5.11 (Facilitated glucose transporter homolog)
- tbc-7 (Rab-GAP TBC domain-containing protein;TLDc domain-containing protein)
- glr-1 (Glutamate receptor 1)
- cca-1 (Voltage-dependent T-type calcium channel subunit alpha)
- gdh-1 (Glutamate dehydrogenase)
- lgc-37 (Ligand-Gated ion Channel)
